Organism: Mus musculus
Source: Alliance of Genome Resources disease annotations
Evidence codes: IEA electronic annotation

Associated genes (1):
- Fars2 (phenylalanine-tRNA synthetase 2, mitochondrial): implicated via orthology, IEA based on FARS2 (Hsa), PheRS-m (Dme)

Disease: hereditary spastic paraplegia 77
A hereditary spastic paraplegia that has material basis in mutation in the FARS2 gene on chromosome 6p25.
Identifier: DOID:0110822
Synonyms: autosomal recessive spastic paraplegia 77; SPG77
Parent terms: is a autosomal recessive disease; is a hereditary spastic paraplegia
